SPINDOC (Homo sapiens): relations recorded in curated interaction databases

SPINDOC interacts with ARL2BP (BioGRID) [PMID 33961781]; ARRB2 (IntAct) [PMID 17620599]; ASB2 (BioGRID) [PMID 24337577]; BAG2 (BioGRID) [PMID 33961781]; CDCA5 (BioGRID) [PMID 31010829]; CDK7 (BioGRID) [PMID 36042349]; CFAP20 (IntAct/BioGRID) [PMID 28514442]; CLIC3 (BioGRID) [PMID 33961781]; CRBN (BioGRID) [PMID 26990986]; CTBP1 (IntAct) [PMID 31041561]; CYLD (BioGRID) [PMID 27591049]; DOK2 (IntAct/BioGRID) [PMID 31980649]; EGFR (BioGRID) [PMID 18271526]; FBXW11 (BioGRID) [PMID 25900982]; GAN (BioGRID) [PMID 26460568]; GRB2 (IntAct) [PMID 21706016]; H3C1 (BioGRID) [PMID 26527279]; H3C10 (BioGRID) [PMID 26527279]; H3C11 (BioGRID) [PMID 26527279]; H3C12 (BioGRID) [PMID 26527279]; H3C2 (BioGRID) [PMID 26527279]; H3C3 (BioGRID) [PMID 26527279]; H3C4 (BioGRID) [PMID 26527279]; H3C6 (BioGRID) [PMID 26527279]; H3C7 (BioGRID) [PMID 26527279].
SPINDOC interacts with H3C8 (BioGRID) [PMID 26527279]; HECW2 (BioGRID) [PMID 24163370]; IL26 (BioGRID) [PMID 33961781]; LATS1 (BioGRID) [PMID 35941108]; LOXL2 (IntAct) [PMID 31911079]; MAPK7 (IntAct/BioGRID) [PMID 31980649]; MAPT (IntAct) [PMID 35063084]; NDUFAF8 (BioGRID) [PMID 28162770]; NIPBL (BioGRID) [PMID 31010829]; NTAQ1 (IntAct/BioGRID) [PMID 32296183]; PAGE4 (BioGRID) [PMID 32698014]; PARK7 (IntAct/BioGRID) [PMID 29128334]; PDS5B (BioGRID) [PMID 31010829]; PIAS2 (IntAct/BioGRID) [PMID 32296183]; PLEKHA4 (BioGRID) [PMID 31091453]; POLR2E (IntAct/BioGRID) [PMID 28514442]; PRMT1 (BioGRID) [PMID 34728620]; PSMD14 (BioGRID) [PMID 30745168]; RABEPK (BioGRID) [PMID 33961781]; RC3H1 (BioGRID) [PMID 26170170, 30209976]; RC3H2 (BioGRID) [PMID 30209976]; RIN1 (IntAct/BioGRID) [PMID 31980649]; SH3GL3 (IntAct/BioGRID) [PMID 31980649]; SNAI1 (BioGRID) [PMID 29331416]; SNX27 (BioGRID) [PMID 34315543].
SPINDOC interacts with SPIN1 (IntAct/BioGRID) [PMID 26186194, 28514442, 33961781]; SPIN2B (IntAct/BioGRID) [PMID 26186194, 28514442, 33961781]; SPIN3 (IntAct/BioGRID) [PMID 26186194, 28514442, 33961781]; TRAF3IP2 (BioGRID) [PMID 33961781]; TRIM25 (BioGRID) [PMID 29117863]; UBE2M (BioGRID) [PMID 28581483]; UBE2O (BioGRID) [PMID 36273042]; UBL4A (BioGRID) [PMID 23246001]; UFL1 (BioGRID) [PMID 32807901]; UQCRC1 (IntAct) [PMID 32814053]; VRK3 (BioGRID) [PMID 28927264]; YAP1 (BioGRID) [PMID 25796446]; YWHAE (BioGRID) [PMID 20462248]; ZBTB43 (BioGRID) [PMID 33961781]; ZNG1C (BioGRID) [PMID 33961781]; ZRANB1 (BioGRID) [PMID 35944360].